Organism: Mus musculus
Source: miEAA, GO Annotations indirect mature

microRNAs (2):
- mmu-miR-30b-3p
- mmu-miR-34b-5p

microRNA set: regulation of proton-transporting ATPase activity, rotational mechanism (GO:0010849)
